Hypomelanosis of Ito
Homo sapiens, Enrichr library Rare Diseases GeneRIF ARCHS4 Predictions

Set type: genes associated with a disease
Resource: https://www.ncbi.nlm.nih.gov/gene/about-generif

Genes (200):
ABCD1, ADORA2A, AKT1, AMDHD2, AMPD3, ANAPC2, ANXA11, AP5B1, AP5Z1, APH1A, ARAP1, ARHGAP27, ARHGAP31, ARHGEF11, ARHGEF2, BCL3, C1QC, CAPZB, CCDC71, CCR1, CCR5, CD274, CD4, CD68, CEBPB,
CHMP4B, CHPF2, CHST11, CLCN7, CMTR1, CREG1, CSK, CTDSP1, CTSA, CTSB, CTSD, CTSH, CTSZ, CYBA, CYTH1, DHX58, DNM2, DPP7, EFHD2, EHBP1L1, EHD1, EHD4, ELF4, ELL, EMILIN2,
EML3, FBRS, FCGRT, FLII, FOSL2, FURIN, GAA, GAK, GBP2, GNAI2, GNB2, GNS, GRAMD1A, GRINA, GRN, HCK, HELZ2, HLA-A, HLA-E, ICAM1, IER3, IFNGR2, IGF2R, IL10RA, IL13RA1,
IL4R, IRF5, ISY1-RAB43, ITGAX, KHNYN, KLF13, LAMP1, LAPTM5, LASP1, LGALS9, LILRB2, LILRB4, LITAF, LRP10, MAN2B1, MAP2K3, MAP3K11, MAP3K3, MAPKAPK2, MED15, METRNL, MGAT1, MMP14, MOB3C, MOGS,
MSC, MSN, MVP, MYH9, MYO9B, NADK, NAGLU, NCF2, NFKB1, NFKB2, NFKBIE, NINJ1, NUCB1, OGFR, OSCAR, PACSIN2, PARP10, PARP12, PFKFB3, PIK3R5, PILRA, PIM3, PLAUR, PLEKHM2, PLEKHO2,
PML, PNPLA6, PPARD, PPM1M, PPP1R18, PPP6R1, PRKCD, PSAP, PTPN1, RAB35, RAB5C, RAPGEF1, RELB, RHOG, RIN3, RIPK1, RNF19B, RNH1, RPS6KA1, RXRA, SBNO2, SDF4, SECTM1, SEPTIN9, SH3BP1,
SIGLEC1, SIGLEC9, SIRPA, SLC15A3, SLC38A10, SLC43A2, SPHK1, SPI1, SPSB1, SQOR, SRC, STAT6, STK40, STXBP2, SUN2, SZRD1, TAP1, TBC1D2B, TCIRG1, TEP1, TFE3, TGFB1, TICAM1, TLN1, TLR2,
TMBIM1, TMEM127, TNFAIP2, TNFRSF14, TNFRSF1A, TNFRSF1B, TNIP1, TOM1, TPP1, TRAF1, TRAPPC10, TRIM25, TYK2, TYMP, UNC93B1, UPF1, USF2, VASP, WDR1, WDR81, ZC3H12A, ZDHHC5, ZNFX1, ZSWIM8, ZYX
